microRNA set: ventricular septum morphogenesis (GO:0060412)
Species: Rattus norvegicus
Database: miEAA, GO Annotations indirect mature

microRNAs (15):
rno-miR-130a-3p rno-miR-146a-5p rno-miR-200a-3p rno-miR-21-5p rno-miR-290 rno-miR-29a-3p rno-miR-30a-5p rno-miR-30b-5p rno-miR-30c-5p rno-miR-30e-5p rno-miR-34a-3p rno-miR-34a-5p rno-miR-382-5p rno-miR-494-3p rno-miR-99a-5p
